Organism: Mus musculus
Source: Mouse Genome Informatics, Mammalian Phenotype annotations of single-gene genotypes

Genes whose perturbation gives this phenotype (1):
- Cdkn2a (cyclin dependent kinase inhibitor 2A): Cdkn2a<tm1Nesh>/Cdkn2a<tm1Nesh> PMID:14724566; Cdkn2a<tm2.1Rdp>/Cdkn2a<tm2.1Rdp> PMID:14724566

Phenotype: increased small lymphocytic lymphoma incidence
higher than normal incidence of lymphocytic leukemia where the lymphocytes are not increased in the peripheral blood, but lymph nodes are enlarged and other lymphoid tissue or bone marrow is infiltrated by small lymphocytes
Identifier: MP:0009319
Parent terms: is a increased B cell derived lymphoma incidence
